Antiviral defense
Homo sapiens, Human Protein Atlas

Genes (135):
- ABCF3 (ATP binding cassette subfamily F member 3)
- ADAR (adenosine deaminase RNA specific)
- ADARB1 (adenosine deaminase RNA specific B1)
- APOBEC3A (apolipoprotein B mRNA editing enzyme catalytic subunit 3A)
- APOBEC3B (apolipoprotein B mRNA editing enzyme catalytic subunit 3B)
- APOBEC3C (apolipoprotein B mRNA editing enzyme catalytic subunit 3C)
- APOBEC3D (apolipoprotein B mRNA editing enzyme catalytic subunit 3D)
- APOBEC3F (apolipoprotein B mRNA editing enzyme catalytic subunit 3F)
- APOBEC3G (apolipoprotein B mRNA editing enzyme catalytic subunit 3G)
- APOBEC3H (apolipoprotein B mRNA editing enzyme catalytic subunit 3H)
- BECN1 (beclin 1)
- BST2 (bone marrow stromal cell antigen 2)
- CGAS (cyclic GMP-AMP synthase)
- CRCP (CGRP receptor component)
- DDIT4 (DNA damage inducible transcript 4)
- DDX1 (DEAD-box helicase 1)
- DDX17 (DEAD-box helicase 17)
- DDX21 (DExD-box helicase 21)
- DDX60 (DExD/H-box helicase 60)
- DEFA1 (defensin alpha 1)
- DEFA1B (defensin alpha 1B)
- DEFA3 (defensin alpha 3)
- DHX36 (DEAH-box helicase 36)
- DHX58 (DExH-box helicase 58)
- DMBT1 (deleted in malignant brain tumors 1)
- DNAJC3 (DnaJ heat shock protein family (Hsp40) member C3)
- DTX3L (deltex E3 ubiquitin ligase 3L)
- EIF2AK2 (eukaryotic translation initiation factor 2 alpha kinase 2)
- EIF2AK4 (eukaryotic translation initiation factor 2 alpha kinase 4)
- ELMOD2 (ELMO domain containing 2)
- EXOC1 (exocyst complex component 1)
- GBP1 (guanylate binding protein 1)
- GBP3 (guanylate binding protein 3)
- GBP7 (guanylate binding protein 7)
- HERC5 (HECT and RLD domain containing E3 ubiquitin protein ligase 5)
- IFI27 (interferon alpha inducible protein 27)
- IFI44L (interferon induced protein 44 like)
- IFI6 (interferon alpha inducible protein 6)
- IFIH1 (interferon induced with helicase C domain 1)
- IFIT1 (interferon induced protein with tetratricopeptide repeats 1)
- IFIT2 (interferon induced protein with tetratricopeptide repeats 2)
- IFIT3 (interferon induced protein with tetratricopeptide repeats 3)
- IFIT5 (interferon induced protein with tetratricopeptide repeats 5)
- IFITM1 (interferon induced transmembrane protein 1)
- IFITM2 (interferon induced transmembrane protein 2)
- IFITM3 (interferon induced transmembrane protein 3)
- IFNA1 (interferon alpha 1)
- IFNA10 (interferon alpha 10)
- IFNA13 (interferon alpha 13)
- IFNA14 (interferon alpha 14)
- IFNA16 (interferon alpha 16)
- IFNA17 (interferon alpha 17)
- IFNA2 (interferon alpha 2)
- IFNA21 (interferon alpha 21)
- IFNA4 (interferon alpha 4)
- IFNA5 (interferon alpha 5)
- IFNA6 (interferon alpha 6)
- IFNA7 (interferon alpha 7)
- IFNA8 (interferon alpha 8)
- IFNB1 (interferon beta 1)
- IFNE (interferon epsilon)
- IFNG (interferon gamma)
- IFNK (interferon kappa)
- IFNL1 (interferon lambda 1)
- IFNL2 (interferon lambda 2)
- IFNL3 (interferon lambda 3)
- IFNLR1 (interferon lambda receptor 1)
- IFNW1 (interferon omega 1)
- IL10RB (interleukin 10 receptor subunit beta)
- IL23A (interleukin 23 subunit alpha)
- ILF3 (interleukin enhancer binding factor 3)
- IRF1 (interferon regulatory factor 1)
- IRF3 (interferon regulatory factor 3)
- IRF5 (interferon regulatory factor 5)
- IRF7 (interferon regulatory factor 7)
- IRF9 (interferon regulatory factor 9)
- ISG15 (ISG15 ubiquitin like modifier)
- ISG20 (interferon stimulated exonuclease gene 20)
- ITCH (itchy E3 ubiquitin protein ligase)
- MAVS (mitochondrial antiviral signaling protein)
- MX1 (MX dynamin like GTPase 1)
- MX2 (MX dynamin like GTPase 2)
- MYD88 (MYD88 innate immune signal transduction adaptor)
- NCBP3 (nuclear cap binding subunit 3)
- OAS1 (2'-5'-oligoadenylate synthetase 1)
- OAS2 (2'-5'-oligoadenylate synthetase 2)
- OAS3 (2'-5'-oligoadenylate synthetase 3)
- OASL (2'-5'-oligoadenylate synthetase like)
- PARP9 (poly(ADP-ribose) polymerase family member 9)
- PCBP2 (poly(rC) binding protein 2)
- PLSCR1 (phospholipid scramblase 1)
- PML (PML nuclear body scaffold)
- POLR3A (RNA polymerase III subunit A)
- POLR3B (RNA polymerase III subunit B)
- POLR3C (RNA polymerase III subunit C)
- POLR3D (RNA polymerase III subunit D)
- POLR3E (RNA polymerase III subunit E)
- POLR3F (RNA polymerase III subunit F)
- POLR3G (RNA polymerase III subunit G)
- POLR3H (RNA polymerase III subunit H)
- POLR3K (RNA polymerase III subunit K)
- RIGI (RNA sensor RIG-I)
- RIOK3 (RIO kinase 3)
- RNASEL (ribonuclease L)
- RSAD2 (radical S-adenosyl methionine domain containing 2)
- SAMHD1 (SAM and HD domain containing deoxynucleoside triphosphate triphosphohydrolase 1)
- SERINC3 (serine incorporator 3)
- SERINC5 (serine incorporator 5)
- SETD2 (SET domain containing 2, histone lysine methyltransferase)
- SHFL (shiftless antiviral inhibitor of ribosomal frameshifting)
- SKP2 (S-phase kinase associated protein 2)
- SLFN11 (schlafen family member 11)
- STAT1 (signal transducer and activator of transcription 1)
- STAT2 (signal transducer and activator of transcription 2)
- TBK1 (TANK binding kinase 1)
- TICAM1 (TIR domain containing adaptor molecule 1)
- TRIM11 (tripartite motif containing 11)
- TRIM22 (tripartite motif containing 22)
- TRIM25 (tripartite motif containing 25)
- TRIM31 (tripartite motif containing 31)
- TRIM34 (tripartite motif containing 34)
- TRIM5 (tripartite motif containing 5)
- TRIM52 (tripartite motif containing 52)
- TRIM56 (tripartite motif containing 56)
- TRIM7 (tripartite motif containing 7)
- TTC4 (tetratricopeptide repeat domain 4)
- UBL7 (ubiquitin like 7)
- UNC93B1 (unc-93B1 regulator of TLR signaling)
- VAMP8 (vesicle associated membrane protein 8)
- ZBP1 (Z-DNA binding protein 1)
- ZC3H12A (zinc finger CCCH-type containing 12A)
- ZC3HAV1 (zinc finger CCCH-type containing, antiviral 1)
- ZCCHC3 (zinc finger CCHC-type containing 3)
- ZNF175 (zinc finger protein 175)
- ZNFX1 (zinc finger NFX1-type containing 1)
